Organism: Homo sapiens
Source: Probes & Drugs

Targets (8):
- SMN1 (survival of motor neuron 1, telomeric): biochemical pActivity 4.75
- MEN1 (menin 1): biochemical pActivity 4.7
- KMT2A (lysine methyltransferase 2A): biochemical pActivity 4.7
- KDM4E (lysine demethylase 4E): biochemical pActivity 4.5
- RAB9A (RAB9A, member RAS oncogene family): biochemical pActivity 5.5
- GAA (alpha glucosidase): biochemical pActivity 4.35
- RORC (RAR related orphan receptor C): biochemical pActivity 4.93
- NPC1 (NPC intracellular cholesterol transporter 1): biochemical pActivity 5.7

Compound: PD231693
